GO term: peptide hormone processing
Species: Sus scrofa
Database: Gene Ontology annotations
Description: The generation of a mature peptide hormone by posttranslational processing of a prohormone.
Identifier: GO:0016486
Parent terms: is a hormone metabolic process; is a signaling receptor ligand precursor processing
Child terms with annotated genes: angiotensin maturation (7); insulin processing (3); enkephalin processing (1); endothelin maturation (1); epidermal growth factor receptor ligand maturation (1)
Aspect: biological process
Evidence codes: IBA biological aspect of ancestor; IEA electronic annotation; ISS sequence or structural similarity

Genes annotated directly (6):
- CORIN (corin, serine peptidase): involved in, IEA
- ECE2 (endothelin converting enzyme 2): involved in, IEA
- PCSK1N (proprotein convertase subtilisin/kexin type 1 inhibitor): involved in, IEA; IBA
- PCSK2 (proprotein convertase subtilisin/kexin type 2): involved in, IEA; ISS; IBA
- PCSK4 (proprotein convertase subtilisin/kexin type 4): involved in, IBA
- SCG5 (secretogranin V): involved in, IEA; ISS

Genes annotated directly: involved in, IBA; IEA (4):
ECE1, FURIN, PCSK1, PCSK6

Further genes annotated to more specific terms (11):
ACE, ACE2, ADAM10, ANPEP, ATP6AP2, CTSV, ENPEP, LOC100515049, P4HB, REN, SLC30A8
